microRNA: gga-miR-6647-5p
Species: Gallus gallus
Database: miRDB v6.0
Method: targets predicted by MirTarget, scored from 50 to 100; a score above 80 is most likely real

Predicted targets, score 80 to 90 (54):
- ADRA1B (adrenoceptor alpha 1B)
- ARHGAP24 (Rho GTPase activating protein 24)
- ARID4A (AT-rich interaction domain 4A)
- ATRN (attractin)
- BAZ2B (bromodomain adjacent to zinc finger domain 2B)
- BBS4 (Bardet-Biedl syndrome 4)
- C6orf106 (C6orf106 homolog)
- CCDC9B (CCDC9B coiled-coil domain containing 9B)
- CHST3 (carbohydrate sulfotransferase 3)
- COPS8 (COP9 signalosome subunit 8)
- CXCR9 (C-X-C motif chemokine receptor 9)
- DAB2IP (DAB2 interacting protein)
- DIPK2B (divergent protein kinase domain 2B)
- DOCK5 (dedicator of cytokinesis 5)
- DYNC1I1 (dynein cytoplasmic 1 intermediate chain 1)
- EXTL3 (exostosin like glycosyltransferase 3)
- FAM219A (family with sequence similarity 219 member A)
- FIGN (fidgetin, microtubule severing factor)
- GLYCTK (glycerate kinase)
- GNE (glucosamine (UDP-N-acetyl)-2-epimerase/N-acetylmannosamine kinase)
- GTF2I (general transcription factor IIi)
- IRF5 (interferon regulatory factor 5)
- KCNA6 (potassium voltage-gated channel subfamily A member 6)
- KCNK7 (potassium two pore domain channel subfamily K member 7)
- KLHDC10 (kelch domain containing 10)
- LGI2 (leucine rich repeat LGI family member 2)
- LHX9 (LIM homeobox 9)
- LMNB2 (lamin B2)
- LOC417386 (pyrroline-5-carboxylate reductase 2-like)
- LOC770271 (uncharacterized LOC770271)
- MAPRE1 (microtubule associated protein RP/EB family member 1)
- MCM6 (minichromosome maintenance complex component 6)
- MDH1B (malate dehydrogenase 1B)
- MYCBP2 (MYC binding protein 2, E3 ubiquitin protein ligase)
- NCALD (neurocalcin delta)
- NFAT5 (nuclear factor of activated T-cells 5)
- NOL4 (nucleolar protein 4)
- PCDH9 (protocadherin 9)
- PITPNM3 (PITPNM family member 3)
- PLEKHD1 (pleckstrin homology and coiled-coil domain containing D1)
- PSMF1 (proteasome inhibitor subunit 1)
- RAD51B (RAD51 paralog B)
- RARS2 (arginyl-tRNA synthetase 2, mitochondrial)
- RIMS4 (regulating synaptic membrane exocytosis 4)
- ROR1 (receptor tyrosine kinase like orphan receptor 1)
- SMURF2 (SMAD specific E3 ubiquitin protein ligase 2)
- SRPRA (SRP receptor alpha subunit)
- TAF4 (TATA-box binding protein associated factor 4)
- TNFAIP8L3 (TNF alpha induced protein 8 like 3)
- TSHZ2 (teashirt zinc finger homeobox 2)
- TTI2 (TELO2 interacting protein 2)
- VASH1 (vasohibin 1)
- ZNF652 (zinc finger protein 652)
- ZSWIM8 (zinc finger SWIM-type containing 8)

Predicted targets, score 90 to 100 (15):
- ARC (activity regulated cytoskeleton associated protein)
- DPP9 (dipeptidyl peptidase 9)
- GPR17 (G protein-coupled receptor 17)
- IRF2 (interferon regulatory factor 2)
- KCNK9 (potassium two pore domain channel subfamily K member 9)
- LOC107054332 (poly [ADP-ribose] polymerase 11-like)
- LY96 (lymphocyte antigen 96)
- MAGI3 (membrane associated guanylate kinase, WW and PDZ domain containing 3)
- NCOA7 (nuclear receptor coactivator 7)
- PAK3 (p21 (RAC1) activated kinase 3)
- PARP11 (poly(ADP-ribose) polymerase family member 11)
- PRELID3A (PRELI domain containing 3A)
- SMIM19 (small integral membrane protein 19)
- ZMAT4 (zinc finger matrin-type 4)
- ZSWIM6 (zinc finger SWIM-type containing 6)

Transcript models since retired from RefSeq, score 80 or more (45):
XM_418301, XM_015299459, XM_015292588, XM_417344, XM_015289636, XM_015292585, XM_015276489, XM_004935885, XM_015287588, XM_015280420, XM_004935886, XM_015281918, XM_015292693, XM_015281915, XM_015298931, XM_015297322, XM_015290941, XM_015276493, XM_420030, XM_015292089, XM_015276157, XM_015295952, XM_015300095, XM_015281910, XM_015285186,
XM_015292248, XM_015288462, XM_015276158, XM_004935887, XM_015295378, XM_015277279, XM_421181, XM_004941111, XM_015292584, XM_004941112, XM_015292586, XM_015277234, XM_015290942, XM_015292692, XM_015282619, XM_015297488, XM_015295955, XM_015285184, XM_003640569, XM_015276490
